Organism: Drosophila melanogaster
Source: Alliance of Genome Resources disease annotations
Evidence codes: IEA electronic annotation

Associated genes (1):
- beta-Spec (beta Spectrin): implicated, CEA (P{GD11790}unspecified) PMID:29078305; CEA (β-Spec<em21>) PMID:35110634; CEA (P{UAS-β-Spec.GM}unspecified) PMID:20368622; 8 more | implicated via orthology, IEA based on SPTBN2 (Hsa), Sptbn2 (Mmu)

Disease: spinocerebellar ataxia 5
An autosomal dominant cerebellar ataxia that is characterized by the early-onset of cerebellar signs and eye movement abnormalities with a very slow disease progression, and has material basis in mutation in the SPTBN2 gene.
Identifier: DOID:0050882
Synonyms: SCA5; spinocerebellar ataxia type 5
Parent terms: is a autosomal dominant cerebellar ataxia
